# PKN2-AS1

Organism: Homo sapiens
Source: Enrichr library lncHUB lncRNA Co-Expression
Set type: genes whose expression correlates most with the named gene across public RNA-seq samples
Resource: https://amp.pharm.mssm.edu/lnchub/

Genes (100):
PEF1, SLC30A2, HHEX, SNX1, WDR41, CPQ, MGAT4C, PAX8, FSCN2, SLC26A7, REEP5, ST6GAL2, GINM1, RBBP9, PLPP3, TRAPPC3, TPO, RSPH6A, TMEM243, TG, LIPG, BBS9, TMT1A, SELENOF, BDH2,
UST, RAPGEF3, DOCK3, ZBED2, STK33, DNAJC28, CTSB, C16orf46, LPCAT2, PDE8B, SNX5, NPNT, TMEM50B, BBS12, AFAP1L2, NKX2-1, SFTA3, GAL3ST3, CLN5, TXNL1, OTOS, SPRING1, TMED4, INPP5J, FRMD3,
STX12, ATP13A4, S100A13, LCN12, ITGA9, TCERG1L, MTCH1, TMEM233, RNF146, KCNJ15, WDR86, DAPK2, LCA5, LRRC2, TPMT, ISCA2, TSHR, ZSCAN18, ST3GAL5, LYRM9, IYD, GCSH, GRAMD2B, B3GNT9, TRMT9B,
DRC11, HIRA, SLC26A4, MUC15, LMO3, NDUFB2, LMBRD1, APLP2, ID4, SNTA1, NDFIP1, KCNJ16, ZNF19, CLU, SLC25A29, FOXE1, CYRIA, RIOX2, NPC2, C16orf89, ARMCX2, VSTM4, PEBP1, CRYGN, FAM167A
